Gene set: PC(18:0/20:4(5Z,8Z,11Z,14Z))
Species: Homo sapiens
Database: Harmonizome dataset HMDB Metabolites of Enzymes
Link: http://www.hmdb.ca/metabolites/HMDB08048
Set type: metabolite
Association: protein-metabolite associations by manual literature curation
Measurement: association by literature curation

Genes (77):
- ABCB4 (ATP binding cassette subfamily B member 4)
- APOA5 (apolipoprotein A5)
- ARFGAP1 (ARF GTPase activating protein 1)
- ATP10A (ATPase phospholipid transporting 10A (putative))
- ATP10B (ATPase phospholipid transporting 10B (putative))
- ATP10D (ATPase phospholipid transporting 10D (putative))
- ATP11A (ATPase phospholipid transporting 11A)
- ATP11B (ATPase phospholipid transporting 11B (putative))
- ATP11C (ATPase phospholipid transporting 11C (ATP11C blood group))
- ATP8A1 (ATPase phospholipid transporting 8A1)
- ATP8A2 (ATPase phospholipid transporting 8A2)
- ATP8B1 (ATPase phospholipid transporting 8B1)
- ATP8B2 (ATPase phospholipid transporting 8B2)
- ATP8B3 (ATPase phospholipid transporting 8B3)
- ATP8B4 (ATPase phospholipid transporting 8B4 (putative))
- ATP9A (ATPase phospholipid transporting 9A)
- BDH1 (3-hydroxybutyrate dehydrogenase 1)
- CEPT1 (choline/ethanolamine phosphotransferase 1)
- CHKA (choline kinase alpha)
- CHPT1 (choline phosphotransferase 1)
- CLC (Charcot-Leyden crystal galectin)
- LCAT (lecithin-cholesterol acyltransferase)
- LPCAT1 (lysophosphatidylcholine acyltransferase 1)
- LPCAT2 (lysophosphatidylcholine acyltransferase 2)
- LPCAT3 (lysophosphatidylcholine acyltransferase 3)
- LRAT (lecithin retinol acyltransferase)
- LYPLA1 (lysophospholipase 1)
- LYPLA2 (lysophospholipase 2)
- MOGAT2 (monoacylglycerol O-acyltransferase 2)
- PCTP (phosphatidylcholine transfer protein)
- PCYT1A (phosphate cytidylyltransferase 1A, choline)
- PCYT1B (phosphate cytidylyltransferase 1B, choline)
- PEBP1 (phosphatidylethanolamine binding protein 1)
- PEBP4 (phosphatidylethanolamine binding protein 4)
- PEMT (phosphatidylethanolamine N-methyltransferase)
- PITPNA (phosphatidylinositol transfer protein alpha)
- PITPNB (phosphatidylinositol transfer protein beta)
- PITPNM1 (phosphatidylinositol transfer protein membrane associated 1)
- PITPNM2 (phosphatidylinositol transfer protein membrane associated 2)
- PITPNM3 (PITPNM family member 3)
- PLA2G10 (phospholipase A2 group X)
- PLA2G12A (phospholipase A2 group XIIA)
- PLA2G12B (phospholipase A2 group XIIB)
- PLA2G15 (phospholipase A2 group XV)
- PLA2G1B (phospholipase A2 group IB)
- PLA2G2A (phospholipase A2 group IIA)
- PLA2G2C (phospholipase A2 group IIC)
- PLA2G2D (phospholipase A2 group IID)
- PLA2G2E (phospholipase A2 group IIE)
- PLA2G2F (phospholipase A2 group IIF)
- PLA2G3 (phospholipase A2 group III)
- PLA2G4A (phospholipase A2 group IVA)
- PLA2G4B (phospholipase A2 group IVB)
- PLA2G4C (phospholipase A2 group IVC)
- PLA2G4D (phospholipase A2 group IVD)
- PLA2G4E (phospholipase A2 group IVE)
- PLA2G4F (phospholipase A2 group IVF)
- PLA2G5 (phospholipase A2 group V)
- PLA2G6 (phospholipase A2 group VI)
- PLB1 (phospholipase B1)
- PLCD3 (phospholipase C delta 3)
- PLD1 (phospholipase D1)
- PLD2 (phospholipase D2)
- PLD3 (phospholipase D family member 3)
- PLD4 (phospholipase D family member 4)
- PLD6 (phospholipase D family member 6)
- PLSCR1 (phospholipid scramblase 1)
- PLSCR2 (phospholipid scramblase 2)
- PLSCR3 (phospholipid scramblase 3)
- PLSCR4 (phospholipid scramblase 4)
- PLSCR5 (phospholipid scramblase family member 5)
- PLTP (phospholipid transfer protein)
- PNPLA6 (patatin like domain 6, lysophospholipase)
- PTDSS1 (phosphatidylserine synthase 1)
- SCGB1A1 (secretoglobin family 1A member 1)
- SGMS1 (sphingomyelin synthase 1)
- SGMS2 (sphingomyelin synthase 2)
